Organism: Homo sapiens
Source: Human Reference Atlas ASCT+B tables
Organ: allen brain
References: Siletti, Kimberly et al. 2022. "Transcriptomic diversity of cell types across the adult human brain." bioRxiv. https://doi.org/10.1101/2022.10.12.511898; https://doi.org/10.1101/2022.10.12.511898

Gene markers (3):
RP11-217C7.1 RP11-287J11.1 CTD-2215L10.1

Cell type: DG_205, allen brain
Located in: hippocampal gyrus (formation)
